Organism: Homo sapiens
Source: DisGeNET, all sources
Class: Neoplastic Process

Score below 0.1, mostly text-mined (10):
ASIP, ASPA, BCR, C3, HDAC1, MLH1, ATG5, A1CF, ROPN1L, ASPM

Disease: Benign Teratoma
UMLS: C1879828
